1-phosphatidylinositol binding
Xenopus tropicalis, Gene Ontology annotations

Binding to a phosphatidylinositol, a glycophospholipid with its sn-glycerol 3-phosphate residue is esterified to the 1-hydroxyl group of 1D-myo-inositol.

Identifier: GO:0005545
Parent terms: is a phospholipid binding
Aspect: molecular function
Evidence codes: IBA biological aspect of ancestor; IEA electronic annotation

Genes annotated directly (8):
- eea1 (early endosome antigen 1): enables, IBA
- picalm (phosphatidylinositol binding clathrin assembly protein): enables, IEA; IBA
- picalml (phosphatidylinositol binding clathrin assembly protein like): enables, IEA; IBA
- snap91 (synaptosome associated protein 91kDa): enables, IEA; IBA
- zfyve1 (zinc finger FYVE-type containing 1): enables, IBA
- zfyve16 (zinc finger FYVE-type containing 16): enables, IEA
- zfyve1l (zinc finger FYVE domain-containing protein 1-like): enables, IBA
- zfyve9 (zinc finger FYVE-type containing 9): enables, IEA
